PMC3137974__F1
Homo sapiens, Harmonizome dataset PFOCR Pathway Figure Associations 2023

Signal pathway activation by the main TLR and CLR receptors that detect Candida (Pathway Figure Optical Character Recognition, )

Study: PMC3137974
Link: https://pfocr.wikipathways.org/figures/PMC3137974__F1.html
Set type: pathway

Genes (15):
CARD9, TLR2, MYD88, IRF5, IRF7, IRF3, MAL, IRAK2, TRAF6, TLR9, IRAK4, MALT1, TLR3, TLR4, SYK
